Organism: Mus musculus
Source: MSigDB 2026.2.Mm, Mammalian Phenotype Ontology

Members (5):
Pax2, Kiss1r, Lamc1, Emx2, Wnt9b

Gene list: MP_ABSENT_UTERUS
absence of the female muscular organ of gestation
Exact source: MP:0003558
